Organism: Homo sapiens
Source: Alliance of Genome Resources disease annotations
Evidence codes: IAGP association of genotype and phenotype; IEA electronic annotation

Associated genes (1):
- PRPF31 (pre-mRNA processing factor 31): implicated, IAGP | implicated via orthology, IEA based on Prp31 (Dme), Prpf31 (Mmu), prp-31 (Cel)

Disease: retinitis pigmentosa 11
A retinitis pigmentosa that has material basis in mutation in the PRPF31 gene on chromosome 19q13.
Identifier: DOID:0110408
Synonyms: PRPF31-related condition; PRPF31-RELATED DISORDERS; RP11
Parent terms: is a autosomal dominant disease; is a retinitis pigmentosa
